PD086245
Homo sapiens, Probes & Drugs

Targets (5):
- MMP1 (matrix metallopeptidase 1): biochemical pActivity 8.22
- MMP13 (matrix metallopeptidase 13): biochemical pActivity 6.4
- MMP2 (matrix metallopeptidase 2): biochemical pActivity 6.05
- MMP3 (matrix metallopeptidase 3): biochemical pActivity 6.7
- MMP8 (matrix metallopeptidase 8): biochemical pActivity 6.7
